GO term: RNA polymerase III core binding
Species: Danio rerio
Database: Gene Ontology annotations
Description: Binding to an RNA polymerase III core enzyme, a multisubunit eukaryotic nuclear RNA polymerase typically composed of seventeen subunits.
Identifier: GO:0000994
Parent terms: is a RNA polymerase core enzyme binding
Aspect: molecular function
Evidence codes: IBA biological aspect of ancestor

Genes annotated directly (1):
- maf1a (MAF1 homolog, negative regulator of RNA polymerase III a): enables, IBA
